Organism: Homo sapiens
Source: Enrichr library Rummagene transcription factors
Set type: gene sets mined from supplementary tables of open-access papers
Resource: https://rummagene.com/

Genes (19):
- IRF4 (interferon regulatory factor 4)
- ITGB2 (integrin subunit beta 2)
- KIF11 (kinesin family member 11)
- KIF20A (kinesin family member 20A)
- KRT15 (keratin 15)
- LCP2 (lymphocyte cytosolic protein 2)
- MCM10 (minichromosome maintenance 10 replication initiation factor)
- NCOA3 (nuclear receptor coactivator 3)
- NR4A1 (nuclear receptor subfamily 4 group A member 1)
- NUSAP1 (nucleolar and spindle associated protein 1)
- ORC6 (origin recognition complex subunit 6)
- PBK (PDZ binding kinase)
- PCLAF (PCNA clamp associated factor)
- PECAM1 (platelet and endothelial cell adhesion molecule 1)
- PHACTR1 (phosphatase and actin regulator 1)
- PHIP (PHIP subunit of CUL4-Ring ligase complex)
- PLK1 (polo like kinase 1)
- POU5F1 (POU class 5 homeobox 1)
- POU5F1B (POU class 5 homeobox 1B)

Gene list: PMC6681167-CUP-42-244-s003.doc-0-IRF1 IRF1
Study: PMC6681167
